# cone photoreceptor outer segment

Organism: Sus scrofa
Source: Gene Ontology annotations
Aspect: cellular component
Evidence codes: IBA biological aspect of ancestor; IEA electronic annotation

The outer segment of a vertebrate cone photoreceptor that contains membrane discs that are contiguous with the ciliary membrane and containing opsin photoreceptor proteins.

Genes annotated directly (4):
- GUCA1B (guanylate cyclase activator 1B): is active in, IBA | located in, IEA
- SLC24A4 (solute carrier family 24 member 4): located in, IEA
- RD3 (RD3 regulator of GUCY2D): located in, IEA
- GUCA1A (guanylate cyclase activator 1A): is active in, IBA | located in, IEA

Identifier: GO:0120199
Parent terms: is a photoreceptor outer segment
